Organism: Homo sapiens
Source: ChEA3 tissue library, colon
Content: genes co-expressed with the factor in samples of this tissue

Co-expressed genes (300):
CDIPT, DGCR2, CTDSP1, EGLN2, RETREG2, MAP3K11, NR1H2, PIP4P1, MXD4, FOXO4, UBXN6, SLC44A2, BTBD2, ATXN7L3, ZNF513, RGL2, KLHDC3, TINF2, RXRA, RXRB, RNPEPL1, USF2, DMTN, PRR14, PNPLA6,
SUN2, WDTC1, LFNG, FLOT2, CD2BP2, ZNF524, RARA, TAFAZZIN, FLOT1, NFKBIL1, PGAP6, DENND1C, DDAH2, OTUD5, ZNF358, YIPF3, MOB2, PBX2, PHF1, PSKH1, LRCH4, ATF6B, STX10, CORO7, FBRS,
FZR1, ARFGAP2, UCK1, RING1, TBC1D25, TMEM94, PPP2R5B, TSC22D4, TMEM250, PBXIP1, VMA22, PYGO2, MOGS, ATG9A, RHOT2, NADK, ABHD17A, ZNF865, VPS51, VPS28, ADPRS, PFKL, KCTD17, ARAP1, EEIG1,
XKR8, TLE5, MBOAT7, DYRK1B, CSK, SLC66A2, BAX, FAM53B, USP21, CAMKK2, TMEM259, MIB2, GIMAP1-GIMAP5, ARRDC1, RFNG, TRIR, MBD6, TNK2, MAF1, GNB2, RAB24, HLA-A, RNF44, PHETA1, HPS1,
KLHL22, SDF4, VAMP2, LDLRAP1, SHARPIN, HEXD, INPPL1, BAG6, PANK4, PCP2, TFEB, ARF5, AMDHD2, ZFYVE27, DCAF15, EFHD2, CCM2, UNC93B1, FLII, RAB4B, KIAA2013, PGLS, SKIC2, TOM1, RNF31,
STIM1, CDC34, SNRPN, LPAR2, CRTC2, PIGQ, GMEB2, FAM89B, ARPC4, AP5B1, BIN1, POLG, C11orf68, LMF2, PNPLA2, ARHGAP45, STK25, LAMTOR4, VPS26B, STK11, PARP10, VPS9D1, TESK1, ZNF784, APH1A,
AGER, MFNG, EML3, FRAT2, TYK2, MARCHF9, DBNL, GGT7, GNAI2, STK11IP, MAP2K2, SHKBP1, TADA3, INPP5K, PLEKHM2, PPP6R2, ARHGAP27, CIC, ARHGEF1, ZNF76, AKAP17A, CSNK1G2, GLIPR2, TGFB1, RAB1B,
YPEL3, EIF3G, AIP, VPS37C, TMEM129, ELF4, USP20, RPS6KA1, NOP53, ATG4D, GIMAP6, FRAT1, ING4, CCDC97, RUSF1, SAP25, PCED1A, ISY1-RAB43, PRKD2, FBXW4, DGKZ, ZER1, CCND3, CIRBP, MRTFA,
VPS16, SNN, FBXW5, FASTK, IQSEC1, RP4-583P15.15, ACAP3, ULK3, DGKQ, SH2D3C, SEPTIN9, SELENOO, SNRNP70, TWF2, ARFGAP1, SHFL, PGAP3, ZFAND3, SSBP4, SSNA1, MGAT1, TMED1, PLEKHO2, TMC6, RAB43,
PFDN5, HLA-E, PRKACA, REXO1, RAB11FIP3, RAB35, VSIR, ALKBH7, TPRG1L, MPND, CHKB-CPT1B, WBP2, RALY, SIPA1, NAXD, ARSA, RASAL3, CENPB, ZDHHC18, MAN1B1, R3HDM4, GTPBP6, ZBTB42, PACS1, SLC38A10,
POFUT2, RASA3, WDR6, EDF1, ZFTRAF1, GPKOW, CLASRP, TBC1D10C, GYPC, ABTB1, CLCN7, OXER1, TBC1D10B, ZNF467, PPM1M, EVI5L, CCDC12, HDAC7, CTD-2545M3.6, MTCH1, RNF220, GPSM3, KIF21B, DENND4B, ULK1,
LZTR1, CAPN10, PLCG1, USP19, MKNK2, SH3BP5L, TBCC, CRIP3, MAP2K7, CERK, TBC1D13, MAFK, TMEM140, CTBP1, SART1, S1PR4, OAZ1, FES, ANAPC2, GRK2, NELFB, MSL1, AP5Z1, AXIN1, GIMAP4

Transcription factor: ZBTB22 (zinc finger and BTB domain containing 22)
